# PROTOCADHERIN-MEDIATED CELL ADHESION AND SIGNALING

Organism: Homo sapiens
Source: Enrichr library CM4AI U2OS Protein Localization Assemblies
Set type: subunits of a protein complex or assembly
Resource: https://cm4ai.org/

Genes (10):
DKKL1, DYNLT4, PCDH18, PCDHA6, PCDHB14, PCDHB5, PCDHGB2, PCDHGB4, SCO2, TOP3B
